# MP_SECOND_DEGREE_ATRIOVENTRICULAR_BLOCK

Organism: Mus musculus
Source: MSigDB 2026.2.Mm, Mammalian Phenotype Ontology

an intermittent atrioventricular (AV) block with failure of some atrial impulses to conduct to the ventricles, leading to skipped beats; some but not all atrial impulses are conducted through the AV node and trigger ventricular contraction

Members (13):
Rxra, Tbx5, Des, Kcna1, Senp2, Lamp2, Mypn, Tbx3, Scn5a, Dmpk, Cacna1d, Lemd2, Nkx2-5

Exact source: MP:0031757
